Disease: torsion dystonia 2
Species: Homo sapiens
Database: Alliance of Genome Resources disease annotations
Description: A dystonia that initially involves the distal limbs and later involves the neck, orofacial, and craniocervical regions, and has material basis in autosomal recessive inheritance of homozygous or compound heterozygous mutation in the hippocalcin (HPCA) gene on chromosome 1p35.
Identifier: DOID:0090038
Synonyms: dystonia musculorum deformans 2; dystonia musculorum deformans type 2; DYT2; HPCA-RELATED CONDITION; torsion dystonia 2, autosomal recessive; torsion dystonia 2, autosomal recessive type
Parent terms: is a autosomal recessive disease; is a Dystonia Musculorum Deformans
Evidence codes: IAGP association of genotype and phenotype

Associated genes (1):
- HPCA (hippocalcin): implicated, IAGP
